retinitis pigmentosa 107
Drosophila melanogaster, Alliance of Genome Resources disease annotations

A retinitis pigmentosa that is charaterized by onset of RP ranging from the second decade to the sixth decade of life, with affected individuals experiencing night blindness, constriction of peripheral vision, and reduced visual acuity and that has material basis in homozygous or compound heterozygous mutation in the CFAP20 gene on chromosome 16q21.

Identifier: DOID:0051098
Parent terms: is a autosomal recessive disease; is a retinitis pigmentosa
Evidence codes: IEA electronic annotation

Associated genes (1):
- Bug22 (Basal body up regulated gene 22): implicated via orthology, IEA based on CFAP20 (Hsa)
